Organism: Mus musculus
Source: miEAA, GO Annotations indirect mature

microRNAs (157):
mmu-miR-134-5p mmu-miR-882 mmu-miR-324-3p mmu-miR-23b-3p mmu-miR-339-5p mmu-miR-669m-5p mmu-miR-1264-3p mmu-miR-497a-5p mmu-miR-34b-5p mmu-miR-1199-5p mmu-miR-1195 mmu-miR-466j mmu-miR-466d-5p mmu-miR-7217-5p mmu-miR-466e-5p mmu-miR-3082-5p mmu-miR-5119 mmu-miR-7042-3p mmu-miR-200b-3p mmu-miR-195a-5p mmu-miR-6951-5p mmu-miR-466h-3p mmu-miR-376c-3p mmu-miR-1943-5p mmu-miR-3105-3p
mmu-miR-375-3p mmu-miR-429-3p mmu-miR-3473a mmu-miR-500-3p mmu-miR-3075-5p mmu-miR-204-5p mmu-miR-292a-5p mmu-miR-466a-5p mmu-miR-344-3p mmu-miR-329-3p mmu-miR-7648-5p mmu-miR-125b-1-3p mmu-miR-16-5p mmu-miR-466k mmu-miR-505-5p mmu-miR-503-5p mmu-miR-488-3p mmu-miR-541-5p mmu-miR-712-5p mmu-miR-20a-5p mmu-miR-34c-5p mmu-miR-9-5p mmu-miR-3098-3p mmu-miR-654-3p mmu-miR-23a-3p
mmu-miR-466c-3p mmu-miR-344d-3p mmu-miR-878-5p mmu-miR-410-3p mmu-miR-3067-5p mmu-miR-449a-5p mmu-miR-190a-5p mmu-miR-223-3p mmu-miR-7026-5p mmu-miR-362-3p mmu-miR-185-5p mmu-miR-450b-3p mmu-miR-669c-3p mmu-miR-7035-3p mmu-miR-466l-5p mmu-miR-7b-5p mmu-miR-501-3p mmu-miR-6945-3p mmu-miR-1904 mmu-miR-374b-5p mmu-miR-5126 mmu-miR-709 mmu-miR-298-5p mmu-miR-743b-3p mmu-miR-467f
mmu-miR-101c mmu-miR-671-3p mmu-miR-3071-5p mmu-miR-743a-3p mmu-miR-449b mmu-miR-466i-5p mmu-miR-34a-5p mmu-miR-21a-5p mmu-miR-449c-5p mmu-miR-340-5p mmu-miR-30e-5p mmu-miR-10b-5p mmu-miR-876-5p mmu-miR-290a-5p mmu-miR-3572-3p mmu-miR-582-5p mmu-miR-1187 mmu-miR-466p-5p mmu-miR-875-3p mmu-miR-205-5p mmu-miR-1896 mmu-miR-26a-5p mmu-miR-466b-3p mmu-miR-188-5p mmu-miR-19b-3p
mmu-miR-150-5p mmu-miR-466i-3p mmu-miR-706 mmu-miR-124-3p mmu-miR-15a-5p mmu-miR-344c-3p mmu-miR-145b mmu-miR-3100-5p mmu-miR-466n-5p mmu-miR-546 mmu-miR-17-5p mmu-miR-106b-5p mmu-miR-19a-3p mmu-miR-369-3p mmu-miR-3108-5p mmu-miR-7233-3p mmu-miR-146a-5p mmu-miR-24-3p mmu-miR-323-3p mmu-miR-495-3p mmu-miR-679-3p mmu-miR-425-5p mmu-miR-376b-3p mmu-miR-338-5p mmu-miR-1931
mmu-miR-7013-3p mmu-miR-1929-5p mmu-miR-466f-3p mmu-miR-1188-5p mmu-miR-155-5p mmu-miR-363-5p mmu-miR-211-5p mmu-miR-34b-3p mmu-miR-5110 mmu-miR-471-3p mmu-miR-3079-5p mmu-miR-3065-5p mmu-miR-31-5p mmu-miR-181a-5p mmu-miR-124-5p mmu-miR-421-3p mmu-miR-29b-3p mmu-miR-466h-5p mmu-miR-466p-3p mmu-miR-344e-3p mmu-miR-10a-5p mmu-miR-3089-5p mmu-miR-5135 mmu-let-7b-5p mmu-miR-210-3p
mmu-miR-6927-3p mmu-miR-1192 mmu-miR-665-3p mmu-miR-1941-5p mmu-miR-466q mmu-miR-466m-5p mmu-miR-136-5p

microRNA set: spleen development (GO:0048536)
